Organism: Schizosaccharomyces pombe
Source: Gene Ontology annotations
Aspect: biological process
Evidence codes: IBA biological aspect of ancestor

Genes annotated directly (1):
- syp1 (cytoskeletal protein Syp1): involved in, IBA

Further genes annotated to more specific terms (5):
- spn3 (mitotic septin Spn3)
- mid1 (anillin-related medial ring protein Mid1)
- spn2 (septin spn2)
- mid2 (septin ring organizing protein)
- scd1 (RhoGEF Scd1)

GO term: septin cytoskeleton organization
A process that is carried out at the cellular level which results in the assembly, arrangement of constituent parts, or disassembly of cytoskeletal structures comprising septin complexes and their associated proteins.
Identifier: GO:0032185
Synonyms: septin cytoskeleton organisation
Parent terms: is a cytoskeleton organization
Child terms with annotated genes: septin ring organization (5)
